Pathway: docetaxel pharmacodynamics pathway
Species: Rattus norvegicus
Database: Rat Genome Database Pathway Ontology annotations
Description: The pathway of docetaxel-target interaction and of the biochemical or physiological responses to drug. Docetaxel  is used as a chemotherapeutic agent for the treatment of various cancers. Genetic variations can cause differences in the response of the organism to the drug.
Identifier: PW:0001770
Parent terms: is a docetaxel drug pathway
Evidence codes: ISO sequence orthology

Genes annotated directly: ISO from SMPDB (7):
Abcc1, Tuba1b, Tubb1, Slco1b2, Abcb1a, Abcc2, Abcg2
